Gene list: negative regulation of macromolecule metabolic process (GO:0010605)
Species: Caenorhabditis elegans
Database: WormEnrichr library Coexpression Predicted GO Biological Process 2018
Set type: genes predicted for the term from their co-expression with genes already linked to it

Genes (168):
ama-1, ani-1, apc-1, apc-17, apr-1, arid-1, athp-2, atl-1, atm-1, cam-1, cand-1, cbp-1, ced-5, cfp-1, cmtr-1, coh-1, cpsf-1, csk-1, daf-2, dcap-2, dcr-1, ddx-17, depd-5, dhc-1, dhhc-8,
dpy-28, drp-1, eel-1, egl-27, egl-45, emb-5, F26F2.7, F55F10.1, fcd-2, fzr-1, gex-3, gld-4, glo-2, glp-1, gon-4, hcp-1, hecd-1, him-1, hmp-2, hpo-11, hsr-9, icp-1, imb-2, imb-3, ints-1,
ints-2, isw-1, jmjd-2, kin-4, lat-1, lem-2, let-363, let-526, let-711, let-765, lex-1, lin-13, lin-36, lin-38, lpd-3, math-33, mcd-1, mdt-17, mel-28, mep-1, mrck-1, mrp-7, mtm-3, mys-2, nfi-1,
nhl-2, nmy-2, npp-10, npp-14, npp-21, npp-3, npp-6, npp-7, npp-8, npp-9, nurf-1, pad-1, par-3, par-4, pcf-11, pfs-2, phf-10, phkb-1, plx-1, pmr-1, pold-1, pole-1, pqe-1, prp-8, psme-4,
rbr-2, rga-4, rgr-1, rict-1, rin-1, rme-8, rod-1, rrf-3, sax-2, sax-7, scc-2, scc-3, sdc-3, sel-2, set-16, set-2, set-26, sfa-1, sftb-1, sin-3, smc-4, smk-1, snf-6, snrp-200, soap-1,
sop-2, spr-5, spt-5, src-1, srgp-1, ssl-1, sur-2, swsn-1, T16G12.6, taf-1, taf-2, taf-6.2, tam-1, teg-4, ten-1, tftc-1, tim-1, tlk-1, tol-1, top-2, top-3B, tra-2, trr-1, ttc-7, ubr-1,
ubr-5, ulp-2, unc-26, unc-34, unc-40, unc-71, vab-1, vps-11, vps-15, vps-18, vps-50, wnk-1, wve-1, xpd-1, xpo-1, zfp-1, ZK524.4, zyg-9
